Organism: Homo sapiens
Source: DSigDB
Evidence: text mining of abstracts

Genes named with it (11):
- BID (BH3 interacting domain death agonist): PMID 22583010, 21200007, 22386824, 22065286, 23182947, 21147728
- CDT1 (chromatin licensing and DNA replication factor 1): PMID 23838557, 22946890, 23210726, 23611064, 23611064, 22682209
- CYGB (cytoglobin): PMID 22910132, 20671233, 21441645, 22495943, 22122181, 22997573
- CYP2C8 (cytochrome P450 family 2 subfamily C member 8): PMID 23866305, 22122181, 22122181, 21817082, 24088127, 24088127
- F3 (coagulation factor III, tissue factor): PMID 23673530, 23838557, 23378569, 23784770, 25030563, 23783268
- F9 (coagulation factor IX): PMID 22227958, 24259624, 23020832, 23868901, 22834159, 23673530
- HBB (hemoglobin subunit beta): PMID 25006534, 23548433, 24421466, 25009791, 21972820, 24385325
- HLP (hyperkeratosis lenticularis perstans): PMID 24624624, 24259602, 24088127, 24463058, 20135071, 22264937
- PF4V1 (platelet factor 4 variant 1): PMID 23296239, 23117667, 22202498, 23606934, 23606934, 22049520
- PHETA1 (PH domain containing endocytic trafficking adaptor 1): PMID 23467860, 23239178, 23239178, 24212377, 24212377, 24212377
- PLAT (plasminogen activator, tissue type): PMID 25030563, 23313461, 20088944, 20088944, 24406026, 23314877

Compound: Dabigatran
